microRNA set: positive regulation of glucose transmembrane transport (GO:0010828)
Species: Mus musculus
Database: miEAA, GO Annotations indirect mature

microRNAs (26):
mmu-miR-149-5p, mmu-miR-1199-5p, mmu-miR-1958, mmu-miR-135b-5p, mmu-miR-34b-5p, mmu-miR-2183, mmu-miR-3473b, mmu-miR-3470b, mmu-miR-463-3p, mmu-miR-345-3p, mmu-miR-5116, mmu-miR-296-3p, mmu-miR-539-5p, mmu-miR-706, mmu-miR-7b-5p, mmu-miR-340-5p, mmu-miR-3087-3p, mmu-miR-224-5p, mmu-miR-1983, mmu-miR-30a-5p, mmu-miR-412-3p, mmu-miR-703, mmu-miR-135a-5p, mmu-miR-378a-3p, mmu-let-7b-5p,
mmu-miR-148a-3p
